Disease: congenital anomalies of the kidney and urinary tract 3
Species: Mus musculus
Database: Alliance of Genome Resources disease annotations
Description: A congenital anomalies of the kidney and urinary tract that has material basis in heterozygous mutation in the NRIP1 gene on chromosome 21q11-q21.
Identifier: DOID:0051078
Synonyms: CAKUT3; congenital anomalies of kidney and urinary tract 3; NRIP1-related condition
Parent terms: is a congenital anomalies of the kidney and urinary tract
Evidence codes: IEA electronic annotation

Associated genes (1):
- Nrip1 (nuclear receptor interacting protein 1): implicated via orthology, IEA based on NRIP1 (Hsa)
